Gene set: COX4
Species: Saccharomyces cerevisiae
Database: YeastEnrichr library PPI Hubs BioGRID 2018
Set type: interaction partners of the named gene

Genes (135):
QCR7, IDP1, SSH1, OSH2, PTC7, RIP1, AIM19, UBI4, COX12, PET54, MBA1, ATP17, RCI37, COQ2, BI3, NDI1, COR1, RCI50, NDE2, SCO1, CELE_M05D6.5, RCF1, COX1, CBP3, MIR1,
RCF3, ODC2, SHY1, QCR10, HTB1, HFD1, SSB2, MIC10, MSW1, AI5_ALPHA, IDH2, AAC1, YHM2, NAB2, CIT1, MIC27, COX6, COX11, SKI8, COX13, CBP4, YPR063C, COX9, FYV4, NUC1,
IRC22, NFS1, COQ10, RCF2, COX5B, CAT2, AI3, RPL31A, AI4, RPL40A, GGC1, MSS51, HTB2, AI2, STE23, CTP1, MIC60, GIN4, QCR9, TIM23, MIA40, MRPS12, BI4, AIM36, SAM50,
MIN9, PAM18, QCR8, COQ9, SSC1, MCR1, SFC1, COX16, TIM21, HSL7, CBP6, VTS1, COX7, CEM1, CYT1, COX3, CYC7, PAM16, RPS31, ARH1, FMP10, QCR6, IFM1, OXA1, YNR021W,
ECM10, COX8, ODC1, AAC3, CYC1, COX4, ISD11, MDM38, QCR2, BXI1, TIM17, COB, PET9, SHM1, COI1, RPL40B, COX14, COX15, COX5A, TOM70, COX26, CIT2, TIM50, PET100, SNF7,
NDE1, FMT1, OMS1, RPL31B, MGR2, COX2, PSD1, MGE1, BI2, GCV1
